Organism: Homo sapiens
Source: Harmonizome dataset GO Biological Process Annotations 2015
Set type: biological process

Genes (14):
IFT172, DLL1, SETDB2, PITX2, EPB41L5, CITED2, IFT25, DNAH5, MNS1, ARL13B, PKD1L1, AHI1, NOTCH1, ODAD2

Gene list: left/right axis specification
The establishment, maintenance and elaboration of the left/right axis. The left/right axis is defined by a line that runs orthogonal to both the anterior/posterior and dorsal/ventral axes. Each side is defined from the viewpoint of the organism rather of the observer (as per anatomical axes). (Gene Ontology, GO_0070986)
Link: http://amigo.geneontology.org/amigo/term/GO:0070986
